microRNA set: Highly expressed in Smooth muscle cell umbilical artery
Species: Mus musculus
Database: miEAA, Cellular miRNAome Highly expressed mature

microRNAs (8):
mmu-let-7f-5p, mmu-miR-22-3p, mmu-miR-143-3p, mmu-miR-21a-5p, mmu-miR-27a-3p, mmu-miR-100-5p, mmu-miR-127-3p, mmu-let-7c-5p
